# combined oxidative phosphorylation deficiency 3

Organism: Homo sapiens
Source: Rat Genome Database disease ontology annotations
Evidence codes: EXP inferred from experiment; IAGP association of genotype and phenotype

A combined oxidative phosphorylation deficiency that has material basis in homozygous or compound heterozygous mutation in the TSFM gene on chromosome 12q14.1.

Genes annotated directly (1):
- TSFM (Ts translation elongation factor, mitochondrial): EXP from CTD; IAGP from ClinVar; IAGP from OMIM; 8 more

Identifier: DOID:0111486
Synonyms: concentric cardiomyopathy, hypotonia, and lactic acidosis; COXPD3; encephalomyopathy, respiratory failure, and lactic acidosis; fatal mitochondrial disease due to combined oxidative phosphorylation defect type 3; fatal mitochondrial disease due to COXPD3; TSFM-related condition
Parent terms: is a autosomal recessive disease; is a combined oxidative phosphorylation deficiency; is a lactic acidosis; is a mitochondrial myopathy; is a Muscle Hypotonia
